ZNF74 (zinc finger protein 74)
Homo sapiens, ChEA3 tissue library, prostate

Content: genes co-expressed with the factor in samples of this tissue

Co-expressed genes (300):
MFSD12, POLRMT, THOP1, WDR18, LRRC20, LLGL1, ARHGAP45, CACTIN, SARS2, SHPK, DHX37, MRM1, NCLN, PLEKHG4, SLC4A2, ABHD17A, PFAS, LRFN4, TCF3, SHKBP1, G6PD, DUS3L, ABHD8, DCAF15, ADAM11,
ELAC2, LZTR1, FHOD1, ASPNAT, BTBD2, B4GALNT1, VARS2, RTN4R, ENTREP3, CSNK1G2, RAVER1, PELP1, HDHD5, LMNB2, THAP11, ARRB2, MAP3K10, MTX1, BSG, IRAK1, ZNF48, LRRC61, MYO1C, MRPL4, FGFR4,
MAP2K2, FZR1, WDR62, PKN1, TOMM40, UBQLN4, TRNP1, EIF5A, VARS1, KLF16, MBD3, LRRC3, RPUSD1, SGTA, NELFB, NKX2-4, ZNF668, NOL6, NKX2-8, ZFP64, AURKB, ZNF687, PTGES2, CNTROB, PSMD3,
DBNDD1, IGFBPL1, CD320, PPAN-P2RY11, TEKTIP1, XRCC3, RBM42, NPLOC4, BARHL2, YDJC, CERS2, RFLNB, RFX5, PLEKHJ1, NUBP2, TMEM250, GJD3, BRF1, BCL2L12, SRXN1, DHRS11, TXNRD2, GPS1, BLTP2, ADISSP,
NKX2-1, BTBD6, TBC1D10B, ENTR1, HPCAL1, CDRT15P14, CDC34, FLII, NELFA, FKBP8, ARMC7, DDX54, DGCR6L, CTBP2P4, CTU2, PDE4A, TAB1, NAGPA, SLC27A4, DIPK1B, RP11-5P18.10, AMFR, RNF126, PRDM13, FANCG,
ABHD16B, PTBP1, TMEM147, SPINDOC, FAM171A2, GALK1, RPS6KA4, LRFN3, UCHL1, CARM1, TRIM65, RNF215, FOXRED1, RILP, TMUB1, NOC4L, SLC19A1, DNAAF2, TRAF7, PPP1R26, PRCC, INTS1, SLC39A1, REXO1, MAP1S,
GTPBP3, TEDC1, CHST14, RCC1L, SLC25A1, ADAT3, TRIM28, P2RX5, SBK3, RNF40, FZD2, MGAT4B, NT5C3B, RANGAP1, SH3GL1, PWP2, KATNB1, AGPAT2, ATP10A, TAF6, SLC9A5, SMG5, ZDHHC12, KHSRP, RABL6,
LRWD1, PAFAH1B3, DOHH, FAAP100, DUS1L, SLC39A3, HSPBP1, SIRT6, TEDC2, MPDU1, COMMD4, BCL2L13, FPGS, FLAD1, MGAT5B, NSMF, ZNF777, VPS18, TMEM129, FMNL1, SAC3D1, FBXW5, TOR2A, TRAF2, STARD3,
RNF26, STOML2, EFHD2, QPCTL, MCM5, TP53I13, EMID1, PIMREG, DAPK3, SLC25A21, SAMD1, TRIM16L, SBF1, PPP4C, TRIP13, MED22, MTA1, SF3B4, ZNF787, PLAAT1, POLD1, VAC14, XXBAC-B444P24.10, PIGS, AARS2,
CTDNEP1, MEN1, PKM, TRABD, TARBP2, LIMK1, POLE2, PCNX3, TACC3, CFL1, POLR2E, CCDC102A, GNA12, BCKDK, TBCB, TSPAN33, WRAP53, TPGS1, APBA2, SLC2A6, WDR4, C19orf47, TPGS2, RP11-187C18.4, FBXL19,
FANCA, ABHD15, OSGIN1, BAG6, AP3D1, STK32C, UBXN6, SENP3, PPP1R35, GIPC1, ANGEL1, RPS6KB2, PEPD, MYBBP1A, MCOLN1, PFN1, ERAL1, PMPCA, TIGD3, GRHPR, DHX38, MEIS3P1, SETD1A, HGS, CEP131,
BYSL, FXR2, NAT14, DNAAF5, SNTA1, SHISA7, MTA2, CHMP1A, NTHL1, TK1, LHX1, SLC35B2, TBL3, ALG1, TMEM259, SLC25A23, GPR137, CTB-50L17.10, RIC8A, SPAG5, MAP3K11, CIZ1, LSR, DAZAP1, RANBP1
